Organism: Homo sapiens
Source: singleCellBase
Tissue: Thymus

Markers, PMID 32079746 (20):
- LRRC28 (leucine rich repeat containing 28)
- MSI2 (musashi RNA binding protein 2)
- LIMS2 (LIM zinc finger domain containing 2)
- CD7 (CD7 molecule)
- AC011893.3
- TFDP2 (transcription factor Dp-2)
- ADGRG1 (adhesion G protein-coupled receptor G1)
- SELL (selectin L)
- CD1E (CD1e molecule)
- PTCRA (pre T cell antigen receptor alpha)
- ADA (adenosine deaminase)
- GALNT2 (polypeptide N-acetylgalactosaminyltransferase 2)
- MAL (mal, T cell differentiation protein (MAL blood group))
- IL7R (interleukin 7 receptor)
- ID1 (inhibitor of DNA binding 1)
- ATP6AP1L (ATPase H+ transporting accessory protein 1 like (pseudogene))
- UGT3A2 (UDP glycosyltransferase family 3 member A2)
- TRDC (T cell receptor delta constant)
- JCHAIN (joining chain of multimeric IgA and IgM)
- RP11-404O13.5

Cell type: Dn(q), Thymus
Papers: A cell atlas of Human thymic development defines T cell repertoire formation
